# MP_ABNORMAL_MEGAKARYOCYTE_DIFFERENTIATION

Organism: Mus musculus
Source: MSigDB 2026.2.Mm, Mammalian Phenotype Ontology

atypical production of or inability to produce the giant 50 to 100 micron diameter cells with greatly lobulated nuclei found in the bone marrow; mature blood platelets are released from their cytoplasm

Members (23):
Rasa3, Mmp9, Plek2, Gata1, Rabggta, Ranbp10, Myh9, Nbeal2, Myb, Bub1b, Zfpm1, Gp1ba, Jak2, Agbl4, Tuba4a, Runx1, Mxra7, Mafg, Adora3, Mpig6b, Abcg5, Gfi1b, Rgs18

Exact source: MP:0000229
